Organism: Macaca mulatta
Source: Gene Ontology annotations
Aspect: molecular function
Evidence codes: IBA biological aspect of ancestor

Genes annotated directly (1):
- NUDT22: enables, IBA

GO term: GDP-mannose hydrolase activity
Catalysis of the reaction: GDP-mannose + H2O = GMP + mannose-1-phosphate.
Identifier: GO:0052751
Parent terms: is a pyrophosphatase activity
